decreased mammary gland epithelial cell proliferation
Mus musculus, Mouse Genome Informatics, Mammalian Phenotype annotations of single-gene genotypes

decrease in the expansion rate of the cells of the mammary gland epithelium by cell division

Identifier: MP:0010174
Synonyms: reduced mammary gland epithelial cell proliferation
Parent terms: is a decreased cell proliferation; is a abnormal mammary gland epithelium physiology

Genes whose perturbation gives this phenotype (14):
- Agap2 (ArfGAP with GTPase domain, ankyrin repeat and PH domain 2): Agap2<tm1.1Kye>/Agap2<tm1.1Kye> PMID:20075866
- Brca1 (breast cancer 1, early onset): Brca1<tm1Bhk>/Brca1<+> PMID:22777348
- Cuzd1 (CUB and zona pellucida-like domains 1): Cuzd1<tm1Bag>/Cuzd1<tm1Bag> PMID:28278176
- Dgat1 (diacylglycerol O-acyltransferase 1): Dgat1<tm1Far>/Dgat1<tm1Far> PMID:15163627
- Gt(ROSA)26Sor (gene trap ROSA 26, Philippe Soriano): Gt(ROSA)26Sor<tm4(H1/tetO-RNAi:Ezh2)Arte>/Gt(ROSA)26Sor<+> PMID:23712803; Gt(ROSA)26Sor<tm5(H1/tetO-RNAi:Ezh2)Arte>/Gt(ROSA)26Sor<+> PMID:23712803
- Igfbp7 (insulin-like growth factor binding protein 7): Igfbp7<tm1.1Dds>/Igfbp7<tm1.1Dds> PMID:24505323
- Med1 (mediator complex subunit 1): Med1<tm2Rgr>/Med1<tm2Rgr> PMID:20351249
- Neat1 (nuclear paraspeckle assembly transcript 1 (non-protein coding)): Neat1<tm1.1Shna>/Neat1<tm1.1Shna> PMID:25316907
- Oas2 (2'-5' oligoadenylate synthetase 2): Oas2<M1Apb>/Oas2<M1Apb> PMID:29117179
- Pgr (progesterone receptor): Pgr<tm1Bwo>/Pgr<tm1Bwo> PMID:12897242
- Pygo2 (pygopus 2): Pygo2<tm1.2Xdai>/Pygo2<tm1.2Xdai> PMID:19487454
- Slc30a2 (solute carrier family 30 (zinc transporter), member 2): Slc30a2<tm1Kgna>/Slc30a2<tm1Kgna> PMID:25851903
- Sprn (shadow of prion protein): Sprn<em1Jvt>/Sprn<em1Jvt> PMID:32317725
- Stat6 (signal transducer and activator of transcription 6): Stat6<tm1Gru>/Stat6<tm1Gru> PMID:22588720
